# optic nerve (part 1 of 2)

Organism: Mus musculus
Source: Alliance of Genome Resources curated wild-type expression
Aspect: anatomical structure

Genes expressed here (551):
- Gmps: (TS22, RNA in situ) PMID:14681479
- Plxna1: (TS27, immunohistochemistry) PMID:22505034
- Cd38: (TS22, RNA in situ) PMID:14681479
- Hat1: (TS23, RNA in situ) PMID:21267068
- Ddx3x: (TS22, RNA in situ) PMID:14681479
- Tpi1: (TS22, RNA in situ) PMID:14681479
- Haghl: (TS22, RNA in situ) PMID:14681479
- Chrna4: (TS22, RNA in situ) PMID:14681479; (TS22, RNA in situ) PMID:17953485
- Ezr: (TS22, RNA in situ) PMID:14681479
- Odc1: (TS22, RNA in situ) PMID:14681479
- Kcnh6: (TS21, RNA in situ) PMID:14643686
- Trit1: (TS22, RNA in situ) PMID:14681479
- Slc6a1: (TS22, RNA in situ) PMID:14681479
- Pou4f2: (TS27, knock-in reporter) PMID:31197108; (TS21, knock-in reporter) PMID:31197108
- Anpep: (TS22, RNA in situ) PMID:14681479
- Ndel1: (TS22, RNA in situ) PMID:14681479
- Fgf8: (TS22, RNA in situ) PMID:14681479
- Scd2: (TS22, RNA in situ) PMID:14681479
- Sema5a: (TS22, RNA in situ) PMID:14681479; (TS28, knock-in reporter)
- Hk1: (TS22, RNA in situ) PMID:14681479
- Alk: (TS23, immunohistochemistry) PMID:16458083; (TS24, immunohistochemistry) PMID:16458083; 2 more
- Aldh7a1: (TS22, RNA in situ) PMID:14681479
- Pde6d: (TS22, RNA in situ) PMID:14681479
- Rfx7: (TS22, RNA in situ) PMID:14681479
- Ccl2: (TS23, RNA in situ) PMID:21267068
- Acp1: (TS22, RNA in situ) PMID:14681479
- Grik5: (TS28, knock-in reporter)
- Fzd3: (TS22, RNA in situ) PMID:14681479
- Zic1 (zinc finger protein of the cerebellum 1): (TS23, RNA in situ) PMID:31638440; (TS20, RNA in situ) PMID:31638440
- Chst15: (TS22, RNA in situ) PMID:14681479
- Nr2f6 (nuclear receptor subfamily 2, group F, member 6): (TS22, RNA in situ) PMID:14681479
- Gmds: (TS22, RNA in situ) PMID:14681479
- Atm (ataxia telangiectasia mutated): (TS22, RNA in situ) PMID:14681479
- Gtf3c2: (TS22, RNA in situ) PMID:14681479
- Irx6: (TS24, knock-in reporter) PMID:23172916
- Cemip2: (TS22, RNA in situ) PMID:14681479; (TS22, RNA in situ) PMID:17953485
- Tyms (thymidylate synthase): (TS22, RNA in situ) PMID:14681479
- Fgf15: (TS22, RNA in situ) PMID:14681479; (TS22, RNA in situ) PMID:17953485
- Slc38a10: (TS22, RNA in situ) PMID:14681479
- Ndufs2: (TS22, RNA in situ) PMID:14681479
- Top2a: (TS22, RNA in situ) PMID:14681479
- Il1rl1: (TS25, immunohistochemistry) PMID:7883081
- Sox5 (SRY (sex determining region Y)-box 5): (TS22, RNA in situ) PMID:14681479
- Mvk: (TS22, RNA in situ) PMID:14681479
- Gpx6: (TS22, RNA in situ) PMID:14681479
- Wnt7a: (TS22, RNA in situ) PMID:17953485; (TS22, RNA in situ) PMID:14681479
- Pla2g7: (TS22, RNA in situ) PMID:14681479
- Rnf11: (TS22, RNA in situ) PMID:14681479
- Cd99l2: (TS28, RNA in situ) PMID:12706889
- Acaca: (TS22, RNA in situ) PMID:14681479
- Gpx8: (TS22, RNA in situ) PMID:14681479
- Zic3: (TS23, RNA in situ) PMID:31638440
- Kcnh2: (TS21, RNA in situ) PMID:14643686
- Dll4: (TS21, knock-in reporter) PMID:15923152
- Pola2: (TS22, RNA in situ) PMID:14681479
- Eva1c: (TS22, immunohistochemistry) PMID:24040182; (TS25, immunohistochemistry) PMID:24040182
- Prnp: (TS21, RNA in situ) PMID:1353438; (TS24, RNA in situ) PMID:1353438
- Adgrb2: (TS28, knock-in reporter)
- Ccna2 (cyclin A2): (TS22, RNA in situ) PMID:14681479
- Arnt (aryl hydrocarbon receptor nuclear translocator): (TS21, immunohistochemistry) PMID:8589438
- Cerkl: (TS28, RT-PCR) PMID:23142158
- Erh: (TS22, RNA in situ) PMID:14681479
- Cdh20: (TS22, RNA in situ) PMID:14681479
- Mllt11: (TS24, immunohistochemistry) PMID:24839873
- Setd5: (TS22, RNA in situ) PMID:14681479
- Sox9 (SRY (sex determining region Y)-box 9): (TS22, RNA in situ) PMID:14681479
- Gipc1: (TS22, immunohistochemistry) PMID:10414980
- Mageh1: (TS22, RNA in situ) PMID:14681479
- Gins1: (TS22, RNA in situ) PMID:14681479
- Ywhag: (TS22, RNA in situ) PMID:14681479
- Opalin: (TS28, immunohistochemistry) PMID:18490449
- Gm20186 (predicted gene, 20186): (TS22, RNA in situ) PMID:14681479
- Cyp26a1: (TS22, RNA in situ) PMID:14681479
- Ppt1: (TS22, RNA in situ) PMID:14681479
- Pomc: (TS25, RNA in situ) PMID:29316344
- Celsr2: (TS28, knock-in reporter)
- Srebf1: (TS22, RNA in situ) PMID:14681479
- Pdgfra: (TS20, immunohistochemistry) PMID:7649812; (TS20, immunohistochemistry) PMID:9199674
- Mecp2: (TS22, RNA in situ) PMID:14681479
- Jarid2: (TS22, RNA in situ) PMID:14681479
- Kitl (kit ligand): (TS22, RNA in situ) PMID:14681479
- Btg3 (BTG anti-proliferation factor 3): (TS22, RNA in situ) PMID:14681479
- Vps26c: (TS22, RNA in situ) PMID:14681479
- Rgs4: (TS28, knock-in reporter)
- Idh1: (TS22, RNA in situ) PMID:14681479
- Nhlrc2: (TS23, RNA in situ) PMID:21267068
- Tnc: (TS27, immunohistochemistry) PMID:17722031
- Srgap3: (TS22, RNA in situ) PMID:14681479
- Mdk (midkine): (TS21, RNA in situ) PMID:30825522; (TS22, RNA in situ) PMID:14681479
- Tubb3 (tubulin, beta 3 class III): (TS23, immunohistochemistry) PMID:12837626; (TS20, immunohistochemistry) PMID:30905607; 5 more
- Man2b1: (TS22, RNA in situ) PMID:14681479
- Mmp16 (matrix metallopeptidase 16): (TS28, knock-in reporter)
- Cdc14a: (TS22, RNA in situ) PMID:14681479
- Tomm70a: (TS22, RNA in situ) PMID:14681479
- Flot1: (TS22, RNA in situ) PMID:14681479
- Cfap410: (TS22, RNA in situ) PMID:14681479
- Dlx5 (distal-less homeobox 5): (TS22, RNA in situ) PMID:14681479
- Igfbpl1: (TS22, RNA in situ) PMID:14681479; (TS22, RNA in situ) PMID:17953485
- Spp1: (TS23, immunohistochemistry) PMID:12837626
- Pdha1: (TS23, immunohistochemistry) PMID:7510589; (TS22, RNA in situ) PMID:14681479
- Plxnb1: (TS22, RNA in situ) PMID:14681479
- Efna1: (TS22, RNA in situ) PMID:14681479
- Acly (ATP citrate lyase): (TS22, RNA in situ) PMID:14681479
- Lypd1: (TS23, RNA in situ) PMID:21267068
- Sema3a: (TS27, immunohistochemistry) PMID:22505034; (TS24, RNA in situ) PMID:9204478; 1 more
- Ddx5: (TS22, RNA in situ) PMID:14681479
- Phpt1: (TS22, RNA in situ) PMID:14681479
- Mmp15: (TS22, RNA in situ) PMID:14681479
- Ube4b: (TS22, RNA in situ) PMID:14681479
- Gnai2: (TS22, RNA in situ) PMID:14681479
- Spag5: (TS22, RNA in situ) PMID:14681479
- Hoxa2: (TS22, RNA in situ) PMID:14681479
- Kif5b: (TS22, RNA in situ) PMID:14681479
- Tmpo: (TS22, RNA in situ) PMID:14681479
- Macroh2a1: (TS22, RNA in situ) PMID:14681479
- Btf3l4: (TS22, RNA in situ) PMID:14681479
- Wnt8a (WNT family member 8A): (TS22, RNA in situ) PMID:14681479
- Smad1 (SMAD family member 1): (TS24, immunohistochemistry) PMID:19505455
- Twf1: (TS22, RNA in situ) PMID:14681479
- Vax1: (TS21, RNA in situ) PMID:9636075
- Pax6 (paired box 6): (TS22, RNA in situ) PMID:14681479; (TS22, RNA in situ) PMID:17953485
- E2f3: (TS22, RNA in situ) PMID:14681479
- Uqcrc1: (TS22, RNA in situ) PMID:14681479
- Dgkg (diacylglycerol kinase, gamma): (TS22, RNA in situ) PMID:14681479
- Tbx3: (TS21, knock-in reporter) PMID:37126314
- Nkx2-1: (TS22, RNA in situ) PMID:14681479
- Aco1: (TS22, RNA in situ) PMID:14681479
- Slc26a7 (solute carrier family 26, member 7): (TS22, RNA in situ) PMID:14681479
- Agrn: (TS26, immunohistochemistry) PMID:11018052
- Cdk5: (TS22, RNA in situ) PMID:9547506
- Spast: (TS22, RNA in situ) PMID:14681479
- Myoc: (TS26, immunohistochemistry) PMID:14749932; (TS28, immunohistochemistry) PMID:14749932
- Pafah1b1: (TS22, RNA in situ) PMID:14681479
- P2rx5: (TS21, immunohistochemistry) PMID:23271560; (TS25, immunohistochemistry) PMID:23271560
- Atp5mc3: (TS22, RNA in situ) PMID:14681479
- Tff3: (TS25, immunohistochemistry) PMID:28485250; (TS23, immunohistochemistry) PMID:28485250; 3 more
- Sod1: (TS22, RNA in situ) PMID:14681479
- Cdh11: (TS22, RNA in situ) PMID:14681479
- Cdk14: (TS22, RNA in situ) PMID:9547506
- Ctsd (cathepsin D): (TS28, RNA in situ) PMID:21648018
- Axl: (TS28, knock-in reporter)
- Gsta4: (TS22, RNA in situ) PMID:14681479
- Abcc4: (TS22, RNA in situ) PMID:14681479
- Vdac2: (TS22, RNA in situ) PMID:14681479
- Eya2 (EYA transcriptional coactivator and phosphatase 2): (TS22, knock-in reporter) PMID:33715274
- Cntn2: (TS23, immunohistochemistry) PMID:8089271; (TS24, immunohistochemistry) PMID:11329126; 4 more
- Bub1b: (TS22, RNA in situ) PMID:14681479
- Ndufs4: (TS22, RNA in situ) PMID:14681479
- St6gal1 (beta galactoside alpha 2,6 sialyltransferase 1): (TS22, RNA in situ) PMID:14681479
- Ttyh1: (TS22, RNA in situ) PMID:14681479; (TS22, RNA in situ) PMID:17953485
- Sema3c: (TS22, RNA in situ) PMID:14681479
- Ywhah: (TS22, RNA in situ) PMID:14681479
- Impdh2: (TS22, RNA in situ) PMID:14681479
- Ak4: (TS22, RNA in situ) PMID:14681479
- Vim: (TS24, immunohistochemistry) PMID:18192284; (TS22, RNA in situ) PMID:14681479; 1 more
- H2bc4: (TS22, RNA in situ) PMID:14681479
- Itga4 (integrin alpha 4): (TS23, immunohistochemistry) PMID:12837626
- Polr2b: (TS22, RNA in situ) PMID:14681479
- Tmod3: (TS22, RNA in situ) PMID:14681479
- Cnot6: (TS22, RNA in situ) PMID:14681479
- Ppm1g: (TS28, knock-in reporter)
- Igf2 (insulin-like growth factor 2): (TS24, RNA in situ) PMID:19449303
- Foxd1 (forkhead box D1): (TS22, RNA in situ) PMID:14681479
- Sv2b: (TS22, RNA in situ) PMID:14681479
- Acad8: (TS22, RNA in situ) PMID:14681479
- Ywhae: (TS22, RNA in situ) PMID:14681479
- Traf4: (TS22, RNA in situ) PMID:14681479
- Ahcy: (TS22, RNA in situ) PMID:14681479
- St6galnac5: (TS22, RNA in situ) PMID:14681479
- Suox: (TS22, RNA in situ) PMID:14681479
- Chaf1b: (TS22, RNA in situ) PMID:14681479
- Apobec3: (TS22, RNA in situ) PMID:14681479
- Sdhd: (TS22, RNA in situ) PMID:14681479
- Cdk4: (TS22, RNA in situ) PMID:14681479
- Mdh1: (TS22, RNA in situ) PMID:14681479
- Slc27a1: (TS22, RNA in situ) PMID:14681479
- Snw1: (TS22, RNA in situ) PMID:14681479
- Prdx1: (TS22, RNA in situ) PMID:14681479
- Ube2g2: (TS22, RNA in situ) PMID:14681479
- Tyrp1 (tyrosinase-related protein 1): (TS22, RNA in situ) PMID:14681479
- Cst3 (cystatin C): (TS27, RNA in situ) PMID:19449303
- Zfp488: (TS28, RNA in situ) PMID:16908628
- Lamc3 (laminin gamma 3): (TS21, immunohistochemistry) PMID:22222602
- Ntn1: (TS23, RNA in situ) PMID:10381568; (TS22, RNA in situ) PMID:8978605; 1 more
- Memo1: (TS22, RNA in situ) PMID:14681479
- Aff4: (TS22, RNA in situ) PMID:14681479
- Col18a1: (TS22, RNA in situ) PMID:14681479
- Siah1b: (TS22, RNA in situ) PMID:14681479
- Pigq (phosphatidylinositol glycan anchor biosynthesis, class Q): (TS22, RNA in situ) PMID:14681479
- Plk2: (TS22, RNA in situ) PMID:14681479
- Gcat: (TS22, RNA in situ) PMID:14681479
- Grk5: (TS28, knock-in reporter)
- Golga4: (TS22, RNA in situ) PMID:14681479
- Pkm: (TS22, RNA in situ) PMID:14681479
- Cntn3: (TS22, RNA in situ) PMID:14681479
- Llgl1: (TS22, RNA in situ) PMID:14681479
- Prc1: (TS22, RNA in situ) PMID:14681479
- Septin7: (TS22, RNA in situ) PMID:14681479
- Bub1 (BUB1, mitotic checkpoint serine/threonine kinase): (TS22, RNA in situ) PMID:14681479
- Fzd10: (TS28, knock-in reporter)
- Cpxm1: (TS22, RNA in situ) PMID:14681479
- Ak3: (TS22, RNA in situ) PMID:14681479
- Nfe2l2: (TS22, RNA in situ) PMID:14681479
- Cux1: (TS22, RNA in situ) PMID:14681479
- Pdk3: (TS22, RNA in situ) PMID:14681479
- Mtpn: (TS22, RNA in situ) PMID:14681479
- Tle1: (TS22, RNA in situ) PMID:14681479
- Gapdh: (TS22, RNA in situ) PMID:14681479
- Kpna2 (karyopherin subunit alpha 2): (TS22, RNA in situ) PMID:14681479
- Nme7: (TS22, RNA in situ) PMID:14681479
- Wnt8b: (TS22, RNA in situ) PMID:14681479
- Arglu1: (TS28, RT-PCR) PMID:30698747
- Extl3: (TS22, RNA in situ) PMID:14681479
- Dst: (TS27, immunohistochemistry) PMID:9242412
- Cerk: (TS28, RT-PCR) PMID:23142158; (TS22, RNA in situ) PMID:14681479
- Zfp503: (TS22, RNA in situ) PMID:14681479
- Epha3: (TS22, RNA in situ) PMID:14681479
- Snhg8: (TS22, RNA in situ) PMID:14681479
- Bmi1: (TS22, RNA in situ) PMID:14681479
- Ets1: (TS21, RNA in situ) PMID:7689222
- Csl: (TS22, RNA in situ) PMID:14681479
- Ip6k1: (TS22, RNA in situ) PMID:14681479
- Sema6a: (TS24, RNA in situ) PMID:9204478
- Esco2: (TS22, RNA in situ) PMID:14681479
- Pafah1b2: (TS22, RNA in situ) PMID:14681479
- Gpsm2 (G-protein signalling modulator 2 (AGS3-like, C. elegans)): (TS28, RNA in situ) PMID:19122831
- Mars1: (TS22, RNA in situ) PMID:14681479
- Impa1: (TS22, RNA in situ) PMID:14681479
- Fhl1 (four and a half LIM domains 1): (TS22, RNA in situ) PMID:14681479
- Optn (optineurin): (TS28, immunohistochemistry) PMID:15607428
- Cbx1: (TS22, RNA in situ) PMID:14681479
- Mupc: (TS22, RNA in situ) PMID:14681479
- Pla2g12a: (TS22, RNA in situ) PMID:14681479
- Fyn: (TS22, RNA in situ) PMID:14681479
- Rgs5: (TS28, knock-in reporter)
- Gnpat: (TS22, RNA in situ) PMID:14681479
- Ube3b (ubiquitin protein ligase E3B): (TS22, RNA in situ) PMID:14681479
- Mdh2: (TS22, RNA in situ) PMID:14681479
- Dpm1: (TS22, RNA in situ) PMID:14681479
- Acadsb: (TS22, RNA in situ) PMID:14681479
- Nrip1: (TS22, RNA in situ) PMID:14681479
- Map2k6: (TS22, RNA in situ) PMID:14681479
- Camk2g: (TS22, RNA in situ) PMID:14681479
- Psmc3: (TS22, RNA in situ) PMID:14681479
- Ckm: (TS22, RNA in situ) PMID:14681479
- Nek6: (TS22, RNA in situ) PMID:14681479
- Pnp: (TS22, RNA in situ) PMID:14681479
- Nfia: (TS22, RNA in situ) PMID:14681479
- Gja1: (TS22, RNA in situ) PMID:14681479; (TS21, immunohistochemistry) PMID:18946008; 2 more
- Rgma: (TS28, RNA in situ) PMID:17942375
- Hs6st1: (TS22, RNA in situ) PMID:21951307
- Pcx: (TS22, RNA in situ) PMID:14681479
- Mkln1: (TS22, RNA in situ) PMID:17049906; (TS20, RNA in situ) PMID:17049906
- Sox11 (SRY (sex determining region Y)-box 11): (TS22, RNA in situ) PMID:14681479
- Ca2: (TS22, RNA in situ) PMID:14681479
- Cbx5: (TS22, RNA in situ) PMID:14681479
- Hnrnpdl: (TS22, RNA in situ) PMID:14681479
- Pla2g4e: (TS22, RNA in situ) PMID:14681479
- Fgf18: (TS22, RNA in situ) PMID:14681479
- Bace2: (TS22, RNA in situ) PMID:14681479
- Fzd8: (TS22, RNA in situ) PMID:14681479; (TS22, RNA in situ) PMID:17953485; 1 more
- Pip4k2b: (TS22, RNA in situ) PMID:14681479
- Hspb7: (TS22, RNA in situ) PMID:14681479
- Lhx2 (LIM homeobox protein 2): (TS22, RNA in situ) PMID:14681479; (TS22, RNA in situ) PMID:17953485
- Xpo1: (TS22, RNA in situ) PMID:14681479
- Gpr19: (TS28, knock-in reporter)
- Calm1: (TS22, RNA in situ) PMID:14681479
- Melk: (TS22, RNA in situ) PMID:14681479
- Opa3: (TS22, immunohistochemistry) PMID:21613372; (TS28, RT-PCR) PMID:21613372
- Ldha: (TS22, RNA in situ) PMID:14681479
- Cpd: (TS22, RNA in situ) PMID:14681479
- Stat3: (TS25, immunohistochemistry) PMID:15366002; (TS22, immunohistochemistry) PMID:15366002; 1 more
- Trappc10: (TS22, RNA in situ) PMID:14681479
- Thbs4: (TS26, immunohistochemistry) PMID:17320079; (TS27, immunohistochemistry) PMID:17320079; 1 more
- Zdhhc2: (TS23, RNA in situ) PMID:21267068
- Hadha: (TS22, RNA in situ) PMID:14681479
- Elk3: (TS22, RNA in situ) PMID:14681479
- Lrp6: (TS22, RNA in situ) PMID:14681479
- Slit2: (TS22, RNA in situ) PMID:14681479; (TS23, RNA in situ) PMID:10433822; 3 more
- Rrm2: (TS22, RNA in situ) PMID:14681479
- Clybl: (TS22, RNA in situ) PMID:14681479
- Mapk1: (TS22, RNA in situ) PMID:14681479
- Tsc22d1: (TS22, RNA in situ) PMID:14681479
- Sox4: (TS22, RNA in situ) PMID:14681479
- Nme1: (TS22, RNA in situ) PMID:14681479
- Prpf40a: (TS22, RNA in situ) PMID:14681479
- P2rx3: (TS22, immunohistochemistry) PMID:12351197
- Wnk1: (TS22, RNA in situ) PMID:14681479
- Calcb: (TS22, RNA in situ) PMID:14681479
- Lap3: (TS22, RNA in situ) PMID:14681479
- Gmppb: (TS22, RNA in situ) PMID:14681479
- Slc25a3: (TS22, RNA in situ) PMID:14681479
- Pold3: (TS22, RNA in situ) PMID:14681479
- Zeb1: (TS24, immunohistochemistry) PMID:18192284
- Gsk3b: (TS28, knock-in reporter)
- Pax2: (TS24, immunohistochemistry) PMID:9473325; (TS24, immunohistochemistry) PMID:19505455; 3 more
- Bmpr1a: (TS22, RNA in situ) PMID:14681479
- Gpt2: (TS22, RNA in situ) PMID:14681479
- Pgam1: (TS22, RNA in situ) PMID:14681479
- Atp5pf: (TS22, RNA in situ) PMID:14681479
- Pura: (TS22, RNA in situ) PMID:14681479
- Ly96: (TS20, immunohistochemistry) PMID:10891475
- L1cam: (TS21, immunohistochemistry) PMID:8071656; (TS24, immunohistochemistry) PMID:11329126; 3 more
- Foxm1 (forkhead box M1): (TS22, RNA in situ) PMID:14681479
- Slc5a3: (TS22, RNA in situ) PMID:14681479
- Esr1: (TS22, RNA in situ) PMID:14681479
- Bdh1 (3-hydroxybutyrate dehydrogenase, type 1): (TS22, RNA in situ) PMID:14681479
- Nefh: (TS21, immunohistochemistry) PMID:10864954; (TS20, immunohistochemistry) PMID:10864954
- Sgk3 (serum/glucocorticoid regulated kinase 3): (TS22, RNA in situ) PMID:14681479
- Calm2: (TS22, RNA in situ) PMID:14681479
- Cad: (TS22, RNA in situ) PMID:14681479
- Wnt7b: (TS22, RNA in situ) PMID:17953485; (TS22, RNA in situ) PMID:14681479

Identifier: EMAPA:17575
Parent terms: is a cranial nerve; part of visual system
Child terms with annotated genes: optic stalk (143); optic tract (23)
